microRNA set: negative regulation of peptidyl-serine phosphorylation (GO:0033137)
Species: Homo sapiens
Database: miEAA, GO Annotations mature

microRNAs (3):
hsa-miR-219a-5p hsa-miR-132-3p hsa-miR-212-3p
